# Taf1 (TATA-box binding protein associated factor 1)

Organism: Mus musculus
Source: TransmiR v3, ChIP-seq

Level 1: binding at a predicted promoter (107):
mmu-mir-101c, mmu-mir-1191b, mmu-mir-1195, mmu-mir-1199, mmu-mir-12180, mmu-mir-12181, mmu-mir-12185, mmu-mir-12186, mmu-mir-12187, mmu-mir-12188, mmu-mir-12191, mmu-mir-12192, mmu-mir-12193, mmu-mir-12194, mmu-mir-12197, mmu-mir-12200, mmu-mir-12201, mmu-mir-12202, mmu-mir-12203, mmu-mir-12205, mmu-mir-12206, mmu-mir-1231, mmu-mir-126a, mmu-mir-1271, mmu-mir-130c,
mmu-mir-132, mmu-mir-135b, mmu-mir-138-2, mmu-mir-146b, mmu-mir-187, mmu-mir-1901, mmu-mir-1945, mmu-mir-1946b, mmu-mir-1953, mmu-mir-1956, mmu-mir-1970b, mmu-mir-1970c, mmu-mir-1983, mmu-mir-203b, mmu-mir-204, mmu-mir-212, mmu-mir-219a-1, mmu-mir-21a, mmu-mir-3057, mmu-mir-3083b, mmu-mir-3086, mmu-mir-3104, mmu-mir-3105, mmu-mir-342, mmu-mir-3471-1,
mmu-mir-3473c, mmu-mir-484, mmu-mir-486a, mmu-mir-497b, mmu-mir-5104b, mmu-mir-5119, mmu-mir-5124a, mmu-mir-5126, mmu-mir-5129, mmu-mir-5135, mmu-mir-5136, mmu-mir-5615-1, mmu-mir-5615-2, mmu-mir-5620, mmu-mir-5627, mmu-mir-6236, mmu-mir-6347, mmu-mir-6369, mmu-mir-6376, mmu-mir-6409, mmu-mir-6537, mmu-mir-6546, mmu-mir-6769b, mmu-mir-6906, mmu-mir-6929,
mmu-mir-6939, mmu-mir-6941, mmu-mir-695, mmu-mir-7004, mmu-mir-701, mmu-mir-7012, mmu-mir-7025, mmu-mir-7044, mmu-mir-7048, mmu-mir-7085, mmu-mir-7088, mmu-mir-713, mmu-mir-718, mmu-mir-7216, mmu-mir-7229, mmu-mir-7235, mmu-mir-7240, mmu-mir-762, mmu-mir-7658, mmu-mir-7671, mmu-mir-804, mmu-mir-8091, mmu-mir-8099-1, mmu-mir-8105, mmu-mir-8109,
mmu-mir-8111, mmu-mir-8115, mmu-mir-8120, mmu-mir-9-2, mmu-mir-9-3, mmu-mir-9718, mmu-mir-9b-3

Level 2: binding at a promoter supported by high-throughput data (674):
mmu-mir-8102, mmu-mir-1949, mmu-mir-3075, mmu-mir-466f-1, mmu-mir-669g, mmu-mir-28a, mmu-mir-6921, mmu-mir-466c-1, mmu-mir-7213, mmu-mir-6394, mmu-mir-7212, mmu-mir-1892, mmu-mir-341, mmu-mir-7020, mmu-mir-6353, mmu-mir-412, mmu-mir-1906-1, mmu-mir-6944, mmu-mir-667, mmu-mir-700, mmu-mir-6916, mmu-mir-7019, mmu-mir-466b-5, mmu-mir-18b, mmu-mir-6407,
mmu-mir-200a, mmu-mir-6970, mmu-mir-219b, mmu-mir-381, mmu-mir-34b, mmu-mir-106b, mmu-mir-1247, mmu-mir-5114, mmu-mir-7648, mmu-mir-1193, mmu-mir-7078, mmu-mir-3070-1, mmu-mir-7117, mmu-mir-6952, mmu-mir-669d-2, mmu-mir-709, mmu-mir-882, mmu-mir-707, mmu-mir-6898, mmu-mir-678, mmu-mir-7061, mmu-mir-292a, mmu-mir-1930, mmu-mir-6908, mmu-mir-495,
mmu-mir-7058, mmu-mir-193a, mmu-mir-770, mmu-mir-687, mmu-mir-3077, mmu-mir-3070-2, mmu-mir-218-1, mmu-mir-6951, mmu-mir-30c-1, mmu-mir-672, mmu-mir-532, mmu-mir-6965, mmu-mir-543, mmu-mir-382, mmu-mir-9769, mmu-mir-155, mmu-mir-7057, mmu-mir-203, mmu-mir-125a, mmu-mir-7089, mmu-mir-425, mmu-mir-3109, mmu-mir-6915, mmu-mir-6940, mmu-mir-3088,
mmu-mir-136, mmu-mir-7000, mmu-mir-185, mmu-mir-539, mmu-mir-3103, mmu-mir-1958, mmu-mir-6946, mmu-mir-3547, mmu-mir-664, mmu-mir-7243, mmu-mir-6987, mmu-mir-377, mmu-mir-181d, mmu-mir-467e, mmu-mir-574, mmu-mir-210, mmu-mir-188, mmu-mir-6538, mmu-mir-7227, mmu-mir-8093, mmu-let-7i, mmu-mir-665, mmu-mir-5122, mmu-mir-7231, mmu-mir-7023,
mmu-mir-3108, mmu-mir-7069, mmu-mir-7018, mmu-mir-8092, mmu-mir-9768, mmu-mir-6995, mmu-mir-343, mmu-mir-29b-2, mmu-mir-6967-2, mmu-mir-669a-5, mmu-mir-1898, mmu-mir-96, mmu-mir-3091, mmu-mir-7081, mmu-mir-7650, mmu-mir-1933, mmu-mir-429, mmu-mir-6928, mmu-mir-183, mmu-mir-6986, mmu-mir-6958, mmu-mir-8101, mmu-mir-6991, mmu-mir-7029, mmu-mir-24-2,
mmu-mir-1943, mmu-mir-293, mmu-mir-666, mmu-mir-320, mmu-mir-7655, mmu-mir-18a, mmu-mir-2861, mmu-mir-6942, mmu-mir-3072, mmu-mir-6999, mmu-mir-467a-1, mmu-mir-669a-6, mmu-mir-6977, mmu-mir-33, mmu-mir-7005, mmu-mir-6984, mmu-mir-1955, mmu-mir-182, mmu-mir-466d, mmu-mir-466o, mmu-mir-6976, mmu-mir-6901, mmu-mir-3067, mmu-mir-669p-2, mmu-mir-24-1,
mmu-mir-708, mmu-mir-6931, mmu-mir-7652, mmu-mir-669f, mmu-mir-7651, mmu-mir-3102, mmu-mir-7092, mmu-mir-98, mmu-mir-3101, mmu-mir-467a-4, mmu-mir-6998, mmu-mir-717, mmu-mir-103-1, mmu-mir-1951, mmu-mir-1934, mmu-mir-3620, mmu-mir-6935, mmu-mir-432, mmu-mir-370, mmu-mir-694, mmu-mir-3473g, mmu-mir-705, mmu-mir-1843a, mmu-mir-6948, mmu-mir-3095,
mmu-mir-540, mmu-mir-6905, mmu-mir-431, mmu-mir-3474, mmu-mir-466l, mmu-mir-8100, mmu-mir-7a-1, mmu-mir-7238, mmu-mir-6922, mmu-mir-191, mmu-mir-6959, mmu-mir-7022, mmu-mir-5098, mmu-mir-127, mmu-mir-6917, mmu-mir-6335, mmu-mir-7662, mmu-let-7f-2, mmu-mir-7003, mmu-mir-7039, mmu-mir-496a, mmu-mir-760, mmu-mir-380, mmu-mir-6933, mmu-mir-291a,
mmu-mir-6975, mmu-mir-466b-4, mmu-mir-486b, mmu-mir-6945, mmu-mir-669d, mmu-mir-1954, mmu-mir-101b, mmu-mir-346, mmu-mir-467a-3, mmu-mir-27b, mmu-mir-466f-2, mmu-mir-8098, mmu-mir-7661, mmu-mir-7219, mmu-mir-6953, mmu-mir-7660, mmu-mir-3073a, mmu-mir-6950, mmu-mir-3960, mmu-mir-673, mmu-mir-2137, mmu-mir-1942, mmu-mir-22, mmu-mir-7657, mmu-mir-7082,
mmu-mir-501, mmu-mir-493, mmu-mir-5123, mmu-mir-6990, mmu-mir-669h, mmu-mir-7055, mmu-mir-1967, mmu-mir-29c, mmu-mir-433, mmu-mir-7646, mmu-mir-26b, mmu-mir-3094, mmu-mir-6913, mmu-mir-3084-2, mmu-mir-669k, mmu-mir-7668, mmu-mir-7073, mmu-mir-107, mmu-mir-466n, mmu-mir-6345, mmu-mir-140, mmu-mir-6400, mmu-mir-677, mmu-mir-299a, mmu-mir-877,
mmu-mir-149, mmu-mir-3572, mmu-mir-671, mmu-mir-692-3, mmu-mir-7017, mmu-mir-1192, mmu-mir-7116, mmu-mir-7075, mmu-mir-301a, mmu-mir-5130, mmu-mir-7674, mmu-mir-669p-1, mmu-mir-7027, mmu-mir-6919, mmu-mir-7006, mmu-mir-1950, mmu-mir-32, mmu-mir-7663, mmu-mir-466b-8, mmu-mir-148a, mmu-let-7c-2, mmu-mir-761, mmu-mir-6971, mmu-mir-3069, mmu-let-7e,
mmu-mir-6967-1, mmu-mir-3099, mmu-mir-3112, mmu-mir-686, mmu-mir-652, mmu-mir-6988, mmu-mir-92a-2, mmu-mir-6352, mmu-mir-7074, mmu-mir-466b-1, mmu-mir-8114, mmu-mir-376c, mmu-mir-7670, mmu-mir-31, mmu-mir-15b, mmu-mir-7077, mmu-mir-7053, mmu-mir-7042, mmu-mir-290a, mmu-mir-704, mmu-mir-7013, mmu-mir-467a-5, mmu-mir-3060, mmu-mir-19b-1, mmu-mir-598,
mmu-mir-1938, mmu-mir-5103, mmu-mir-350, mmu-mir-7002, mmu-mir-6516, mmu-mir-146a, mmu-mir-7015, mmu-mir-6384, mmu-mir-7049, mmu-mir-466b-7, mmu-mir-6934, mmu-mir-297a-3, mmu-mir-7038, mmu-mir-5134, mmu-mir-297a-4, mmu-mir-5709, mmu-mir-669a-2, mmu-mir-154, mmu-mir-6962, mmu-mir-92a-1, mmu-mir-6937, mmu-mir-7008, mmu-mir-3971, mmu-mir-5106, mmu-mir-7667,
mmu-mir-6930, mmu-mir-7079, mmu-mir-335, mmu-mir-669e, mmu-mir-7036a, mmu-mir-7041, mmu-mir-669a-3, mmu-mir-669b, mmu-mir-721, mmu-mir-1191a, mmu-mir-7052, mmu-mir-7026, mmu-mir-7046, mmu-mir-423, mmu-mir-467a-10, mmu-mir-872, mmu-mir-7024, mmu-let-7d, mmu-mir-1927, mmu-mir-466p, mmu-mir-1893, mmu-mir-8106, mmu-mir-487b, mmu-mir-1907, mmu-mir-297a-2,
mmu-mir-26a-2, mmu-mir-692-2, mmu-mir-5116, mmu-mir-6936, mmu-mir-654, mmu-mir-6973b, mmu-mir-1960, mmu-mir-8090, mmu-mir-6926, mmu-mir-5621, mmu-mir-669a-4, mmu-mir-345, mmu-mir-8118, mmu-mir-466e, mmu-mir-6899, mmu-mir-494, mmu-mir-1188, mmu-mir-467c, mmu-mir-6918, mmu-mir-7091, mmu-mir-7225, mmu-mir-7070, mmu-mir-1966, mmu-mir-6902, mmu-mir-6943,
mmu-mir-6904, mmu-mir-466b-2, mmu-mir-5121, mmu-mir-7034, mmu-mir-669a-1, mmu-mir-3535, mmu-mir-467a-7, mmu-mir-669j, mmu-mir-8112, mmu-mir-19b-2, mmu-mir-291b, mmu-mir-5616, mmu-mir-6912, mmu-mir-669a-10, mmu-mir-7051, mmu-mir-7236, mmu-mir-411, mmu-mir-3081, mmu-mir-378a, mmu-mir-6997, mmu-mir-7665, mmu-mir-1968, mmu-mir-1902, mmu-mir-7086, mmu-mir-5125,
mmu-mir-7659, mmu-mir-6391, mmu-mir-3569, mmu-mir-7016, mmu-mir-7118, mmu-mir-23a, mmu-mir-200c, mmu-mir-3063, mmu-mir-7090, mmu-mir-99b, mmu-mir-5100, mmu-mir-199b, mmu-mir-6392, mmu-mir-300, mmu-mir-676, mmu-mir-7084, mmu-let-7f-1, mmu-mir-1963, mmu-mir-546, mmu-mir-6956, mmu-mir-1198, mmu-mir-340, mmu-mir-3062, mmu-mir-467a-9, mmu-mir-3473e,
mmu-mir-706, mmu-mir-7669, mmu-mir-452, mmu-mir-758, mmu-mir-7063, mmu-mir-297c, mmu-mir-669a-12, mmu-mir-7065, mmu-mir-211, mmu-mir-6897, mmu-mir-7673, mmu-mir-6954, mmu-mir-6963, mmu-mir-1291, mmu-mir-5619, mmu-mir-7021, mmu-mir-669m-2, mmu-mir-467a-8, mmu-mir-1190, mmu-mir-702, mmu-mir-7030, mmu-mir-6955, mmu-mir-6932, mmu-mir-3618, mmu-mir-7009,
mmu-mir-467a-6, mmu-mir-7b, mmu-mir-669o, mmu-mir-8094, mmu-mir-1894, mmu-mir-669c, mmu-mir-6960, mmu-mir-6992, mmu-mir-1929, mmu-mir-409, mmu-mir-6909, mmu-mir-491, mmu-mir-1957a, mmu-mir-34c, mmu-mir-6911, mmu-mir-6541, mmu-mir-5113, mmu-mir-7214, mmu-mir-224, mmu-mir-1839, mmu-mir-410, mmu-mir-669l, mmu-mir-711, mmu-mir-466f-3, mmu-mir-103-2,
mmu-mir-20b, mmu-mir-8108, mmu-mir-5617, mmu-mir-6947, mmu-mir-6907, mmu-mir-7224, mmu-mir-23b, mmu-mir-6920, mmu-mir-453, mmu-mir-7031, mmu-mir-669i, mmu-mir-128-1, mmu-mir-3061, mmu-mir-688, mmu-mir-692-1, mmu-mir-16-2, mmu-mir-8097, mmu-mir-466m, mmu-mir-7647, mmu-mir-207, mmu-mir-1948, mmu-mir-466c-3, mmu-mir-7028, mmu-mir-7119, mmu-mir-6403,
mmu-mir-7653, mmu-mir-5625, mmu-mir-1197, mmu-mir-20a, mmu-mir-6938, mmu-mir-1962, mmu-mir-7054, mmu-mir-369, mmu-mir-16-1, mmu-mir-669a-9, mmu-mir-186, mmu-mir-219c, mmu-mir-30c-2, mmu-mir-466b-6, mmu-mir-141, mmu-mir-541, mmu-mir-295, mmu-mir-5622, mmu-mir-15a, mmu-mir-466c-2, mmu-mir-6989, mmu-mir-7071, mmu-mir-8107, mmu-mir-1249, mmu-mir-1936,
mmu-mir-6241, mmu-mir-6387, mmu-mir-8104, mmu-mir-7067, mmu-let-7g, mmu-mir-19a, mmu-mir-363, mmu-mir-6968, mmu-mir-130a, mmu-mir-3084-1, mmu-mir-6993, mmu-mir-3113, mmu-mir-93, mmu-mir-467b, mmu-mir-669a-7, mmu-mir-719, mmu-mir-669a-11, mmu-mir-697, mmu-mir-3068, mmu-mir-7037, mmu-mir-101a, mmu-mir-153, mmu-mir-339, mmu-mir-3092, mmu-mir-28c,
mmu-mir-693, mmu-mir-434, mmu-mir-3064, mmu-mir-7033, mmu-mir-148b, mmu-mir-466h, mmu-mir-218-2, mmu-mir-200b, mmu-mir-1668, mmu-mir-6539, mmu-mir-376b, mmu-mir-3066, mmu-mir-679, mmu-mir-7068, mmu-mir-6985, mmu-mir-485, mmu-mir-669a-8, mmu-mir-3097, mmu-mir-5133, mmu-mir-7036b, mmu-mir-106a, mmu-mir-1843b, mmu-mir-466a, mmu-mir-181c, mmu-mir-5132,
mmu-let-7b, mmu-mir-3098, mmu-mir-7066, mmu-mir-6896, mmu-mir-7059, mmu-mir-6371, mmu-mir-331, mmu-mir-6900, mmu-mir-147, mmu-mir-7060, mmu-mir-5101, mmu-mir-7064, mmu-mir-6994, mmu-mir-379, mmu-mir-323, mmu-mir-5128, mmu-mir-7666, mmu-mir-6996, mmu-mir-7115, mmu-mir-297b, mmu-mir-1896, mmu-mir-879, mmu-mir-329, mmu-mir-30e, mmu-mir-1982,
mmu-mir-1931, mmu-mir-301b, mmu-mir-6374, mmu-mir-1947, mmu-mir-151, mmu-mir-7672, mmu-mir-6925, mmu-mir-467a-2, mmu-mir-7087, mmu-mir-690, mmu-mir-7226, mmu-mir-294, mmu-mir-130b, mmu-let-7a-1, mmu-mir-3082, mmu-mir-466b-3, mmu-mir-5710, mmu-mir-7083, mmu-mir-6402, mmu-mir-7675, mmu-mir-362, mmu-mir-7237, mmu-mir-6359, mmu-mir-7687, mmu-mir-7677,
mmu-mir-6964, mmu-mir-5624, mmu-mir-5618, mmu-mir-3473f, mmu-mir-668, mmu-mir-134, mmu-mir-6399, mmu-mir-7578, mmu-mir-5046, mmu-mir-3087, mmu-mir-744, mmu-mir-30a, mmu-mir-3076, mmu-mir-544, mmu-mir-361, mmu-mir-3058, mmu-mir-324, mmu-mir-466g, mmu-mir-7045, mmu-mir-1964, mmu-mir-193b, mmu-mir-7682, mmu-mir-5131, mmu-mir-6418, mmu-mir-3154,
mmu-mir-505, mmu-mir-337, mmu-mir-25, mmu-mir-6927, mmu-mir-376a, mmu-mir-30d, mmu-mir-365-1, mmu-mir-17, mmu-mir-467d, mmu-mir-7654, mmu-mir-1981, mmu-mir-6979, mmu-mir-6966, mmu-mir-1b, mmu-mir-5623, mmu-mir-6914, mmu-mir-6910, mmu-mir-1306, mmu-mir-27a, mmu-mir-3473a, mmu-mir-500, mmu-mir-3473d, mmu-mir-669m-1, mmu-mir-7032
